Organism: Homo sapiens
Source: DisGeNET, all sources
Class: Neoplastic Process

Score below 0.1, mostly text-mined (8):
- GAST (gastrin)
- BCL2 (BCL2 apoptosis regulator)
- MEN1 (menin 1)
- MMP7 (matrix metallopeptidase 7)
- PIK3CA (phosphatidylinositol-4,5-bisphosphate 3-kinase catalytic subunit alpha)
- PIK3CB (phosphatidylinositol-4,5-bisphosphate 3-kinase catalytic subunit beta)
- PIK3CD (phosphatidylinositol-4,5-bisphosphate 3-kinase catalytic subunit delta)
- PIK3CG (phosphatidylinositol-4,5-bisphosphate 3-kinase catalytic subunit gamma)

Disease: Enterochromaffin-like cell carcinoid
UMLS: C1266029
